Organism: Pseudomonas aeruginosa PAO1
Source: Gene Ontology annotations
Aspect: molecular function
Evidence codes: IBA biological aspect of ancestor

Genes annotated directly (2):
- PA1540 (multidrug efflux system protein MdtI): enables, IBA
- PA1541 (drug efflux transporter): enables, IBA

GO term: spermidine transmembrane transporter activity
Enables the transfer of spermidine, N-(3-aminopropyl)-1,4-diaminobutane, from one side of a membrane to the other.
Identifier: GO:0015606
Parent terms: is a polyamine transmembrane transporter activity
